# ZBTB7A (zinc finger and BTB domain containing 7A) (part 3 of 4)

Organism: Homo sapiens
Source: TFLink, small- and large-scale evidence

Targets, continued:
ANKRD34A, SYT12, SCGB1C2, DNAAF1, FUT6, NR1I2, PERP, LONRF2, IFITM1, SIMC1, RBMX, KREMEN1, NDUFAF6, SGK1, MMP16, H2AC25, FOXP4, COX15, MAPK3, AQP7, FUT8, TPR, RASL10A, CEP295NL, KRIT1,
EEF2K, DNAJC17, FAHD1, ZFP69, TMA16, C8orf74, H2BC17, PPP4R2, ULK4, APBA1, MTPAP, SNAI3, ACTR2, PIGN, NRGN, TRIM3, SOX6, MOB3C, HS3ST3A1, WNT2B, THRAP3, GYG2, NPTXR, XXYLT1, FLT3,
SEC22C, DCAF6, TLE7, CCDC50, BIVM, ORAI1, ATP7A, HSD17B6, STARD3NL, NPL, KLF4, NEURL1, RPS18, SMCO4, ZDHHC9, CCT6A, UBQLN2, GALNT18, GSTM4, ANTXRL, TOP3B, FNIP2, ALKBH5, ARID3C, ADAP2,
LRRC75A, CCDC93, CRTC2, CLNS1A, LRRC26, SRP54, ABHD4, MRPS5, SLC25A12, POLR1C, FKBP2, RBFOX2, PDZD7, TBCD, ETNK1, GPN3, ANKS3, USP28, ABRACL, NPC2, PPP1R7, WASL, ARPIN, C1orf198, MOB4,
MEOX1, ACTN2, RHBG, CLCN6, TMEM44, COQ7, FAM228B, TLCD3B, MROH8, UHRF1, AJUBA, MKNK2, FN3K, DNTTIP2, PACSIN2, EPCIP, KCNIP3, ELOVL2, NAGLU, KATNBL1, ATP5MF, SALL1, KRT36, ISG20L2, UBA1,
RAB11B, ANXA2, SGTA, EPHA6, KCNQ5, IDNK, TMEM106A, ACP6, GCLM, GRID1, SDC3, FABP3, MGAT2, TMOD1, TMEM253, FAM131C, E2F3, B3GALT4, INPP5A, RIPK2, EGFL7, RBM15B, SPDYA, SRRM3, SPTA1,
PPP2CB, XYLB, TENT5A, CLPP, SCARB2, TJP2, SV2A, RELB, TIMM17A, TLL2, FAM162B, STARD6, BATF2, WT1, ATG4D, C16orf95, BDNF, NELFCD, SMARCA2, AGO1, TRIM52, AATF, PCSK5, EMID1, CCN3,
ZNF75A, F8, PRPF19, TRAPPC5, ATP13A2, DCAF5, RPUSD4, ACSM3, PRELID3A, ACAA1, HOXA9, MAGOH, SLC37A3, GMNN, ZNF771, NOTCH3, HSPA8, SERPINA1, KLHL5, PPP6R1, ZNF431, RBBP5, LPCAT4, RAB2B, PLD6,
SLFN5, CDIN1, RBM17, KCNG3, CHST8, POFUT4, BRI3BP, RERE, MORC3, LATS2, CPOX, FASN, TDRD12, MAPK7, YPEL2, ZNHIT2, SLC22A16, KANSL1, MNAT1, AMN1, DBP, MED8, HLA-B, SPTSSA, KIAA2012,
RMP64, MEGF6, FXYD1, RNMT, UNC79, POLD4, ASPHD2, PIK3CD, COL22A1, SCFD2, TMEM201, TMEM9, RFWD3, AZIN2, RBBP7, CITED1, SNAP23, IRAK4, MRC2, TKFC, YAP1, STMND1, IRF2BP2, MAN2B1, NEUROD2,
MFNG, CPNE5, ADD2, DCLK2, C3orf85, TSC2, RAB3D, PIF1, ISOC2, XRRA1, NUDT22, IFNAR2, BHLHA9, IFT43, IL32, SENP5, DCD, SDCBP2, DIS3, TMEFF2, RBL2, NDRG1, ATN1, SPTLC1, TGFA,
TC2N, TRAF4, RAVER1, CLDN3, PLAC8, DMRTA1, SCRT2, PADI1, MAGEA8, ABCA4, TCTN1, PRDM16, TACC2, ZDHHC14, NEU4, SP140L, SNX1, ZNF345, DAZAP2, BTBD10, GRAMD1C, ZNF749, KLHL29, MLH1, OTUD4,
COX5A, PEX3, SLCO2B1, SEPTIN5, ATF7-NPFF, LYSMD3, PSRC1, INPPL1, AUH, HLA-C, TARDBP, MPST, ABCC3, GNG10, CCNJ, DRC5, GAMT, POMZP3, PRKAR2B, CRTC3, SLC5A1, CD274, KAT8, IKZF1, CCDC61,
VPS25, EHHADH, STX10, PTPRH, TTC7A, NPC1L1, KCTD14, DDX54, EFS, MIEN1, CALM2, IGLON5, SEC61G, MRPL55, MTHFD1, NKAP, IL6ST, KANK3, DAXX, ZNF134, TRAPPC11, TLN2, ZNF622, RECQL4, GNB1L,
PRKCZ, FKBP15, COA3, SLC25A15, MICOS13, WSCD2, TRAC, LCN15, TTC27, USP19, ZNF830, ABLIM2, ZNF583, PRDM5, EIF4EBP1, GLI1, IPMK, COMMD2, ACBD4, ODR4, USP34, SCG5, GPR108, SPAG5, TLX3,
MAPK8IP1, SMARCC1, GFM2, PKP3, S100A1, KCND1, KCNJ3, APOBR, LINS1, LMTK1, GDNF, RAPGEF5, PIGA, TFAP2D, SMYD5, REEP2, ATG10, ZNF513, ATP13A4, FAM162A, TUBGCP4, JOSD1, NCEH1, PEX1, UFSP1,
ALPK1, SAAL1, EIF2B5, ILDR1, SFR1, PCNX1, NR1D1, SLCO2A1, NONO, TNNI3K, GOLGA7, KDM5A, DOCK7, BAG3, IPO11, SLC24A1, MBD4, TOM1L1, ZNF524, MIMS2, NHLRC2, DNMBP, ZNF318, SLC26A5, TMEM70,
ZNF574, FSAF1, GNL1, MMEL1, CDKN2A, ARFIP1, CP, CCDC142, WNT3A, RAB3B, RNF225, ZNF320, MAPDA, SLC35C1, SNX24, GSTM3, HES7, EIF3K, MRPL11, ARL6IP4, AMOTL1, PRSS27, KRT77, IRGQ, GANC,
AKT1, CAMP, FJX1, LDB3, DDB2, SMIM13, NEMF, TMEM119, PARM1, TMEM50B, RALGAPA1, ANGPTL6, GMPPA, KIAA1586, MCIDAS, PSMF1, PDCD7, MARCHF5, RANBP6, NKPD1, AKR1C2, DTD1, ZFTA, SCAMP4, TAF1A,
SH2D2A, CSNK1A1, SCD5, CCDC148, ZC3H12A, PRICKLE3, PACRG, RENBP, SULT1C4, PLXND1, HOMER1, PAX6, SEC14L3, SLC25A10, FOXN2, TM7SF3, PPIB, EME1, COPS3, NUDT16, DPH5, CDC16, AGPAT4, RPP25, PUS3,
TIMM13, NCAPH2, ITK, SH3GLB1, NGLY1, OCLN, ALDOA, SLC30A7, RAI1, ARSD, GRIFIN, ZDHHC8, MANEA, WDR35, LRGUK, CD99L2, DALRD3, STKLD1, FAM169A, SELENBP1, SYT3, NOAZFP, IVD, HILPDA, CCDC121,
NPY5R, CCDC28B, SIGLEC1, GUCD1, POLR1G, TBC1D9, CCNL1, FANCM, DRC4, TUFM, MERTK, KIFBP, GATD3B, FOS, DNAJA2, C1D, LHX2, TMEM179, CD81, ELMOD1, NSDHL, MTF2, ZNF25, FDX1, FAM20B,
ZGPAT, QSOX1, PIGZ, SIRT3, HRH3, INTS4, TRAJ57, STARD5, GFPT2, TRBJ1-2, TMEM80, NPHS1, RNF115, RHOQ, PHF19, GDPGP1, SCNM1, TRAPPC2L, RPLP0, C1QTNF4, PON2, PTOV1, GH1, BAG1, CFAP65,
ETF1, TMEM54, ZNF324, CCT7, ATP5PB, CCAR1, PER3, KLHDC7A, RPRD1A, LRRCC1, NAXE, EXOSC4, FEM1B, NPRL3, SLC25A29, BMF, ADGRD2, LHFPL6, ZFP69B, ARRDC1, CAMK2N2, NGEF, ROBO2, SPRY2, ASAP3,
CALCOCO2, DHX30, MCM2, IQCN, RCOR1, MTAP, ZFP91-CNTF, RGS6, STIL, CD59, EIF3A, SLC8A2, FBXW9, ATP5PO, SF3A3, OPRK1, SLC22A14, LAMTOR4, NBPF15, PTTG1, INSIG1, ACSS2, TM2D1, PNPLA8, SIAH2,
HOXD10, UQCC2, KIAA1143, ZNF263, KRTAP2-4, HS1BP3, TOP2A, ZSCAN18, VDAC1, NME7, TTC39C, NR4A2, WIPI1, PIP4K2C, FTL, ZCCHC2, IGFBP5, DMRT3, PDPK1, KIAA1614, GCAT, LMAN2, FBXO21, RARA, NDUFAF3,
CD70, IFITM2, DDIT4, NDST1, MFAP3, ARHGAP17, WDR62, ASF1B, MMS22L, ANGPTL4, SOCS4, EFHC1, IGLV6-57, PPM1A, IGF2BP3, CCDC177, DNAAF5, UBE2Q2P16, FBXL16, KCNJ6, EIF3G, BZW2, PLAU, AP5S1, MICU3,
AK1, FAM91A1, MTRFR, C15orf62, SYN2, C1orf167, NKX2-3, SCGB3A1, UBE2L3, DNAAF6, BLVRA, EPHA2, SLC6A17, RPL39L, RIOX1, TMEM87B, MAP3K7, ETV2, FAM89B, JMJD4, ZNF821, PODNL1, IL12B, RSPO3, MYH10,
IKBKG, ZC3HAV1L, COL8A1, SFT2D1, DCTN6, CDKN1A, HOXC13, PSME3IP1, DNPH1, ERAL1, GFI1, PET117, KIAA0930, PCMT1, EDEM2, PROKR1, ANXA6, PHLPP2, GORASP2, USP40, SUSD1, ATRNL1, TOR1AIP2, BMP1, SNRPN,
CLUL1, CHD2, ETV5, IGFBPL1, ZNRF2, TMTC2, COLGALT1, CDC42EP2, CDK15, PER1, SLC1A1, CYP27B1, PRKAA2, NUP54, MTMR11, KLHL9, LSM6, MYD88, AGMAT, MED24, ACP1, MAP2, CCNB3, RHOU, PUS1,
FZD6, CYC1, COL5A1, TIRAP, RPL37A, PDHB, SERTM1, CELF5, ERI1, LIN28B, UBE2D1, HYOU1, NEDD1, MKNK1, ST3GAL5, SRSF3, NUCLEOLIN, TAF7, SLAIN2, SERINC2, RAB43, CFAP97D1, RAPGEF6, HPF1, B3GNT7,
WWC2, MORN2, SRGAP3, AIP, GID8, MAP4K1, PHF12, ALX4, KICS2, RBPJ, PXMP4, KPNA2, ARHGEF40, ABHD14A-ACY1, SLC66A1, GFUS, STIMATE-MUSTN1, FAM120A2P, FAM193A, P2RX2, TMEM237, NDRG4, APOBEC3F, RNF157, PRRC1,
ADAMTS5, TNNI3, CXCR4, SYNGR4, MSC, DAPK1, IGF2, ZNF24, SPAG16, TBL1X, MED25, FLT4, CALCOCO1, XRCC6, ZNF281, ZNF414, SERPINB1, MDC1, GRB7, MPC2, WDR91, MMD, PSMD14, KHDC1, CGN,
TMBIM6, GIGYF2, KLHL42, ZNF76, SYNJ1, CLMB, GPR6, PNPLA7, RRM2B, ZNF383, GPD1L, ANKRD33B, G6PC1, PSMD13, ITGA11, ARHGAP4, SAXO1, SLC6A8, MKI67, ERCC1, MALSU1, RAB42, NEFH, GRHPR, ANKZF1,
VPS37A, ZNF268, CHD3, PPP2R2D, PPIC, SLC22A15, ALDH5A1, PSTPIP2, RPS4X, NAGK, LAIR1, DHODH, ZDHHC6, EPHX1, GNA11, CLDND2, L3HYPDH, DGCR6L, TEAD3, ST14, DEDD2, CDC73, PIMREG, NRN1, RREB1,
TELO2, RAB11FIP5, ARMH3, NLE1, DUSP1, CDKN3, PHAF1, RAB1A, SERPINA5, MYO1A, TBC1D30, PSMB2, DDAH2, POLE3, MARVELD3, PARK7, REST, WWC1, GTPBP3, YARS2, SLC11A2, WRAP53, RAE1, RPIA, YTHDF1,
CBX1, ZNF486, TOP6BL, SRRM4, SMARCD1, VPS52, CFAP52, GTF2A2, TBC1D14, PKD1L2, ZNF582, TMTC4, SNX7, ATP6V0A2, CFAP418, PIGM, CYRIB, MARS1, RBM4, CCNK, SPTBN1, SMIM19, SLC39A7, MARK1, REXO5,
GRAMD1A, EXOG, OS9, NCOA5, IL15RA, GTF2B, ORC6, PHLPP1, DGKG, MTFR2, LOC730098, AMMECR1, TRAF5, PPP1R42, PLPP4, ZBTB34, ERBB3, CYP4F3, BRK1, SIGLEC10, IP6K2, KANK2, FLT3LG, RPS10, AGL,
ANKUB1, ARB2A, LRRIQ3, KAT14, SC5D, TMEM268, SLC25A40, DTX3L, SCN1A, RAP2C, AFDN, SLX4IP, LYPLA1, NAPRT, DDX5, GGA1, CCN2, CFLAR, SLC35A3, UBASH3A, SLC7A6OS, TCEA3, TMEM183A, OSBP, EEIG1,
TRMT10B, TRIM27, DPP9, CELF4, TIGAR, SKP1, SCUBE2, SGCE, OLFM3, MICB, TCHP, NUDCD1, INTS6L, NTHL1, IRF3, TNRC6B, RNF122, ERCC5, ANKS1B, SMAD9, SIRT1, RUMY2, RAB5IF, TMSB10, PROSER3,
ABCG8, ZCCHC10, ME1, SPNS2, ITGB5, TRIM6, RPL6, RBM19, LMCD1, NRF1, TLNRD1, PIK3R5, IGLV1-47, ENTREP2, LRP5, IFT27, WSB2, H1-0, FANCA, STC2, SKP2, HACD4, ZNF215, DYRK4, ATP2C2,
IGFALS, TMEM214, LY6G6F, ZNF398, SNAP29, ZNF26, TMEM87A, C1orf210, PKIB, CASP9, MIF, SYT10, LIME1, PPP3CC, EEIG2, OPA1, ATP6AP1L, GABRQ, SATL1, FBXL12, MAP1LC3B, NIPSNAP2, EPAS1, RAB9A, COX7A2,
FBXO46, PLEKHA8, CLDND1, IGLJ7, NANOS3, HID1, LRRC23, MTDH, RFC5, COX6B2, PRSS22, SMIM8, VPS36, GCN1, TSPYL5, RNF130, CALHM3, GXYLT1, SSH3, CRACDL, COL16A1, SLC9D1, TPSD1, SPATA33, RHCE,
MIDN, PRKCA, NOX5, SPP1, FHL3, TOE1, RNF5, RPAP2, ADNP2, SLC22A8, SLC7A4, SLC35E2A, SPAG8, ZNF770, NECAB3, CPT1B, PCBP1, INSR, DCTN2, NSA2, OTUD1, PPP1R15B, CISH, NUDT9, MIOX,
ATP6V0B, TPCN1, DMAC2, PAAT, HLX, SEPTIN3, SRGAP2, NHERF1, UBE2D2, CDC26, CCPG1, ITFG1, ADAM17, FIRRM, MED19, NCLN, DTNA, RGS20, SGO2, PTHLH, MTMR2, UBA3, LTBP1, RHBDL2, CEMP1,
CYB5D2, DHDH, SNX16, ZNF250, CCT8, TBX1, GNAZ, CHCHD2, NPLOC4, YWHAH, E4F1, EID1, ACSL4, RHOF, HSD17B11, ARL4C, TSPAN9, KIF2A, LARS2, KIF9, ZYG11A, LPCAT1, PPP6R2, SLC25A22, CDH6,
ST3GAL1, HSP90B1, FLT1, MCM5, SPPL2B, KCNC4, SRSF9, WDR5, EPB41L4A, SDHAF1, RBM20, C12orf57, GINS1, GCC2, ATPAF1, HINT2, MRPS30, CAP2, ZNF236, PLEC, ABCG1, LAMTOR2, MGST3, ZNF23, NUDT6,
CFAP119, HMMR, VPS33B, HLA-DMA, GPATCH4, TMUB1, SLITRK5, CPSF2, NME5, FBXL18, MYL5, ATAD2B, ZNF234, BCLAF1, SUSD4, TUBGCP5, COQ10A, NCKIPSD, PXDC1, PRSS57, SLC12A9, APOL1, DCAF11, COPS5, PLPP1,
GTSE1, SIM1, MIR1915HG, DDX23, LCOR, TMEM258, DNAL4, KCMF1, RNASE1, GNAI3, MRPS23, BPIFB2, CCDC192, SIPA1L1, MYO1D, RFK, TSPAN10, MADD, APBB2, TMPPE, PITHD1, IER5, DPAGT1, DTNBP1, RNF208,
RIMS2, UBB, SYT6, C19orf81, HTRA2, EOGT, NOS1AP, NUP85, GNAL, HMBOX1, MAD2L2, GJB6, UACA, PRR14, ATP8B4, NOL8, MDN1, ABCF3, GPC5, DPYSL5, KRT80, HOXC5, MYOD1, LSG1, TMEM45A,
CNEP1R1, INO80, S100P, TK2, ALDOC, SAGE1, CLDN4, COX6C, ST8SIA2, EN1, NOXA1, RAB40B, GTF3A, TNNT2, ITPRID2, CHM, CAMSAP3, CORO7-PAM16, WIPF3, RPS29, APOA2, GRAP2, APLP1, ZNF57, GSTO2,
EDN1, DQX1, ALG10, ELAC1, SNTA1, PAM, H3-3A, NDUFA2, FAM78B, PRAC1, IRF1, ERCC4, LETM2, SLC38A4, RSPH9, LRRC37B, TSGA10, RBBP4, EFEMP2, ADARB1, RFC4, BOK, NEMP2, SMG8, SKIL,
PNKD, POLM, KHSRP, IRAK3, ELMO3, DRD4, GTPBP1, DDX39A, ZNHIT6, RHOT2, PRKCD, HPCA, PRCD, IFT140, SF3A1, APH1B, NFE2L2, CCDC6, PTGES2, GTPBP6, WASF3, WDR54, HNF4G, USF2, HACE1,
VEZT, ANKRD42, TMED5, VPS4B, VWA5A, GYPE, LZTR1, EGFL8, DIP2B, RESF1, DSG2, MFSD12, ZNF761, FMNL1, MORN5, CCDC85A, DAD1, TBX21, ZNF865, CUX2, STARD4, PPM1H, PRDM1, ABCA5, ITGA2,
HCN3, INVS, LAMC2, FAM13A, AZIN1, PLAUR, NSMF, FOXJ2, PSMB1, FANK1, SAMD4B, ZNF233, OVGP1, ZNF512, UBE2L5, CRELD2, GGN, MALL, GPC1, GGT7, TP53TG5, AZGP1, SLC9A6, MECR, PSMD3,
MOGS, UBA2, KCND3, PGS1, LCN2, PRR29, TRAPPC2B, SLC29A2, PGF, PLSCR3, FOCAD, ECI2, BTC, TLE3, CCDC25, ASB8, ZDHHC16, FOSB, WDR93, FAM86B2, BCKDK, ARL4A, TBXAS1, CIDEA, SNRPC,
RACK1, MUS81, EXOSC2, TYK2, NCBP2L, KRTCAP2, TMCC1, TSPAN17, SELENOK, SLC16A5, CRELD1, FITM2, HR, DNAJC22, BCAR1, VENTX, EFR3B, NTN5, CYB5B, UROD, THAP1, HELZ2, KIF21A, ANK1, CDK8,
PAPOLA, GAREM1, COL9A3, CTBP2, SLC10A7, CCDC78, ACAD11, GDAP1, PTPN2, FZD1, SLC13A5, RBMS3, RLIM, LHX4, TMBIM1, FAM178B, ZNF32, SH2D4B, HNRNPK, SLC25A44, CMAS, PPOX, PDIA6, DHX37, SOWAHC,
SPCS2, PDE4C, TRPV4, PAK6, RPS6KL1, GTF3C6, SLC5A5, SSX2IP, RPL7A, INPP4A, SP8, SF3B5, C2CD3, CACNG5, SIGLECL1, ISM1, SF1, PLEKHH1, RFXAP, CCNO, H2AC21, IFNGR2, DRG1, GMFG, ARHGEF28,
VBP1, TTC38, ZNF576, MAPK15, LMAN1, ACADSB, PRICKLE4, C5AR2, MED15, ACTL6A, PPP5D1P, NUDT8, HBG2, ATP6V1C2, KIAA0319L, MGRN1, TMEM117, EFCAB12, SMG7, SNX6, STXBP5, DYNLT3, PIP4P2, NLRP1, CACNB1,
AHRR, PHF1, MTX2, C11orf71, SND1, SLC16A8, PPARA, MCRIP2, ERO1A, CIMAP1B, DCAF4, INO80C, ADCY5, TAFA5, CCL15-CCL14, FLII, SAP25, CIAO2A, MT1F, SURF4, CNIH2, DDX11, ZNF491, AMPD2, PDE3A,
CARD11, MRPS31, C9orf50, CTTN, ARHGAP40, GMFB, ARAP2, SLC36A1, ATG4B, CFAP99, ZSCAN2, SPATA4, CMTR1, POLG2, TSLIG3B, DMTN, PHAX, MLST8, FTSJ1, FOXK2, CASP7, FHDC1, CITED4, CLOCK, COG3,
ZBTB4, RHEBL1, PAK1, UBR3, STK4, PFDN1, NXT1, MTLN, SH3PXD2A, RGCC, GLTP, KDM8, DOCK6, PTGS1, RIDA, YEATS2, LRTOMT, RHBDF2, ESRRA, UBAC2, AADAT, IL27RA, PAAF1, DNMT1, SCYL3,
SLC67A1, SNX25, SLC38A1, KCNIP2, G6PC3, CRYL1, IFT80, SLC35F5, CCNC, MELTF, CCT3, NIP7, ASB16, HNRNPLL, SRSF7, ENDOG, HSD11B2, OSBPL10, IKBKE, LRFN5, CFAP157, SPECC1, TIGD3, POP4, CNTNAP1,
SPHK2, SMIM24, FSTL1, LYST, RASA2, GDI2, ARL5A, USP18, HACD3, LRRC75B, UFD1, TEDC1, C19orf53, SCNN1D, SAMD3, IL17REL, MYO1C, PPP1R9A, UTP18, KAT2B, LRPPRC, HMCES, LIN54, PARP6, MAP2K2,
TUBGCP3, C1GALT1C1, CCND3, GAD1, KCNA7, UXS1, TNFRSF10D, GBA1, TOP2B, GET1, PPP2R5E, ABHD2, RPF2, ARSJ, GRIP1, RPH3A, NCR1, ALKBH7, PDF, FANCG, CREBRF, ADAMTS7, STRN4, EMX1, HINFP,
HOXA4, VAT1, CRABP2, IFRD2, RNF216, CPA3, CDCA2, NRBF2, OSTF1, PSMC1, PABPC1, NUMBL, MRPL1, MLH3, UGGT2, ETFA, COQ4, PGAP4, LRRC25, MRPL41, FADS3, MAP3K14, AP3B1, BRCC3, POM121C,
ISCA2, FKSG62, MTERF4, FAF2, DPYSL4, TMEM41B, RNF187, ZNF282, MOK, CDYL, RAB30, GPANK1, SIK2, IDUA, NRARP, GALNT10, CD7, DNM1, BRMS1, PCID2, C1orf122, MEIOC, TRPM6, LRRC27, PARD6A,
STARD3, RPL27A, HSPBAP1, HDGF, KDM6B, BICC1, ASB13, CHADL, WDR31, FBXL13, PADI3, SEC22A, CTXN1, UBC, STAT3, EDIL3, ZNF628, PRXL2A, LGALS1, SSUH2, NALF1, ZNF292, SYDE2, COL8A2, IGLV1-44,
RAB7B, TCOF1, SECISBP2, SLC12A8, SLC16A10, GLS, SACK1A, PRSS21, ZNF625, SPMAP2, MAGT1, FNDC5, CERS5, SNAPC3, LHFPL5, C6orf132, CLDN19, CMSS1, SELENON, EFNB1, KRTAP2-3, UPK3B, TCAF2C, GPER1, PKN2,
ATG3, UBR7, GLO1, RRAGB, ZNF562, COPS8, JUND, HERC1, PIAS3, FKBP1B, SLC37A1, EPN2, ZFP41, MAGIX, H2BC5, CPLX1, TMEM126B, DLX4, SLC4A11, ABHD6, CTPS1, KLF15, DYNC1I1, POLR2G, CASKIN1,
SRSF12, MBD5, CTTNBP2NL, IFT74, CIZ1, PLS3, AGTPBP1, SEMA3G, SLC39A13, B4GAT1, MIPOL1, ZNF558, LTB4R2, ENDOV, IPO9, PCDHGC4, PEPD, C19orf38, CKAP5, PBX1, USP31, ZNF615, HAT1, GIT1, MTERF3,
TOM1, PARS2, DYNLRB1, RNF180, CEBPG, CD37, RUBCN, CZIB, DCAKD, MSANTD3, RRP7A, RBKS, TIMMDC1, RPS6KA3, RABGGTB, OLA1, NOS3, TADA3, ZNF559, C6orf62, EFNA1, BSG, MAN2B2, TMEM256, UBE2B,
SERPINB8, PSAP, LSP1, LRP2, NET1, RPL8, LRRC1, SLC25A20, PDE1C, CASP3, APLN, CA5A, ANKRD46, COL23A1, PBK, RPL22, MYADML2, SYTL3, ANKRD53, SAMD4A, LTK, TAL1, DYDC1, RTN4RL2, HMG20A,
LEFTY2, HSPB2, ZSCAN25, CEP128, RNF2, RLIG1, TMEM41A, ASCL2, DMRTC2, TRAPPC13, SCAND3, CAPN5, NCKAP1L, NDUFS4, SRMS, ZNF354B, MAPK11, KLF8, DIAPH1, RFPL2, MINAR1, USH1G, KLC4, TMEM38B, CCL25,
RIMOC1, PLK5, TNNC2, ZNF71, SLC3A2, STAC, SRF, RBBP8NL, SMC2, SLC27A4, CRB3, SNX5, PTPN18, KCTD10, CCDC42, CNOT4, RMND5B, TCAIM, ZNF670, CNGA1, SRP68, YARS1, RFX4, TRAF1, NTN3,
NHS, TASOR2, CMKLR1, ISL2, TAFAZZIN, VPS72, TMED8, FYN, NARS1, ELFN2, AARS2, NME2, GPC4, BMPR1A, ATXN1L, UVRAG, TBK1, PTPRA, DNAJC25, SELENOH, MRPL43, SLC45A4, H2AZ1, CCDC163, CIMIP5,
MRPL39, MRAP2, APTX, FKBP8, PASK, FERMT3, WIPF2, ARIH2OS, LTF, PPP4R3A, RSAD2, RAP1GAP2, GNB3, ADM5, B4GALT7, HAGH, BIRC3, ZAR1L, SNAI1, PYCR3, SH2D3C, COPG2, NR4A3, SLC50A1, CFI,
SLC7A5, SDHAF4, CHLSN, KMT5B, ZBTB1, IL18R1, SNX13, RASD2, NEK8, COG5, SMIM26, WDR86, ATPSCKMT, MFSD11, CCDC88A, ZNF432, ATAD2, PAQR8, RNF213, PYROXD1, COPS7B, DDX60L, TGFBR3L, MRPL20, ZC3H4,
ATMIN, RPP25L, FHL2, CSGALNACT2, NEK7, TAB1, AGFG1, TYW2, ELOVL4, PIP5K1A, POLR1B, SULT6B1, LYPD6, SLC25A43, ZNF839, ST6GALNAC2, HECW2, ANKRD11, MRPL10, COL4A4, SLC4A7, MRGPRG, DYNC1I2, ZNF45, LDLRAP1,
SARS1, NBPF11, TTI2, ATG5, PPP1R15A, FNDC8, MAPK10, GRIPAP1, PGGHG, MCM10, CAPZB, ZNF480, MYO5C, MEX3B, PJA2, ELMO1, NOB1, LTV1, SOHLH2, CDC37, PPM1M, CLU, SLU7, BRPF3, EXTL2,
ZNF438, SYT13, NUB1, ANAPC15, SIGLEC14, SRARP, HLA-F, COX11, SERPINE1, CFAP54, FOXD1, DOCK5, ZNF143, ABCG4, ACTR1B, ST8SIA6, CTDSPL, MAGEA12, PKD2, FGD5, RRP15, R3HDM4, PGBD5, ACTA1, MAP3K8,
ZNF620, CAPS2, POLR3D, UBE2O, APLP2, NLRP12, ERCC6, ID1, TEN1, FAM171B, EREG, ADAM11, LRRFIP2, NDUFAF1, BAIAP2L1, FADD, ORMDL3, ADORA2B, TMEM116, PRXL2B, LIG3, FOXL1, MEI1, SAG, ENOPH1,
ALAS2, PTPRS, ATAD3A, HOXD12, SYS1, CASP10, MED20, PRKX, SUGCT, CUTC, DUOX2, ARPC2, SYK, LRFN3, DNAH3, FOXC1, WNT11, ASPNAT, CCNJL, CYLD, TMEM14B, TMEM69, PPA2, NDUFAF7, AKR7A2,
DCBLD2, INPP5B, UCP3, LCMT1, KCTD21, GPR160, MAPT, HPS4, YRDC, AEN, PHF6, HEY1, USP27X, C17orf107, SLC25A39, TRUB2, PDK1, HEMGN, CCNB2, DGKD, UBXN6, URM1, CCDC14, SCLY, ZNF416,
ARPC5L, TLK2, UGDH, KBTBD2, WTAP, OLFML2A, STOML1, C17orf113, HMBS, NFIX, ECHS1, KCNIP4, CNOT2, EIF1, ZNF382, CBR3, CNOT11, ATOSA, LOC112694756, VGF, SCAPER, FGD1, TMEM135, ECHDC3, SNAPC4,
NCCRP1, PALM3, POLD1, PTP4A2, LLGL1, SH3YL1, MAPK8IP3, ENC1, ANP32A, ACTN3, ZDHHC17, TFEB, ZBTB38, LAGE3, BTBD1, TLN1, ZNF254, SLC33A1, AP5M1, RSPRY1, AMDHD2, VAMP3, PDLIM2, ATP6AP2, FADS2,
C6orf136, RABL3, CYSRT1, BSPRY, CELSR1, ITLN2, SERPINE2, SLC30A1, PERCC1, COL6A1, EEPD1, DGKZ, PLAAT3, ARHGAP1, TUBB3, ARMCX3, PLCB4, BICDL1, HEMK1, PRKDC, CERS4, MYL12B, PEDS1, TDRD10, FICD,
TBC1D32, UMPS, BABAM2, YKT6, SSH2, SFSWAP, PANX2, TNNI2, MAP3K13, ZNF322, VPS37B, CES2, GATD1, CCDC40, CCZ1B, KRT5, NDUFS8, B9D1, DHCR7, SPIB, YBEY, RPGRIP1, CKS2, RDH5, LCN8,
ZNF587, PLCH2, ANKRD27, CREBL2, TMUB2, COL7A1, VPS13C, SCRN1, IFI30, TRPM2, LMO4, WDR12, ZNF248, MOSPD2, PTGES3L, ANKRD49, MCM4, YAE1, DNALI1, SHISA5, ZNF518A, ISX, MESD, ST3GAL2, FRAS1,
ING2, RASSF5, SDC2, SAP30L, UBL5, MMP24OS, SYNPO2, PRPF31, KAT6B, ZNF778, TOB2, CPAMD8, FZD5, RABEP1, RPS14, PRUNE1, PON3, GSN, ELOVL3, NUFIP1, TMEM11, PTPN1, PDIK1L, MBD1, KLHDC10,
C14orf119, OSBPL6, HARS1, UBE2D3, P4HB, GNG4, TBC1D8B, CFD, METTL4, KCNK6, HIP1, BRICD5, MPPE1, EDA, LRFN2, SIRPA, TARBP1, TESK1, OLIG1, BTN3A2, TRIM59, APH1A, FAM161B, ENO3, GRK6,
GALK2, MLX, SCGB1A1, ABI2, TRIQK, GPHRA, DNAI3, ZNF641, CAV2, ESRP1, TAF6, MAPKAP1, MAP9, CUEDC1, PSD2, GLYCTK, TMEM229B, GABARAP, HYPK, ADAM15, R3HDM1, TTC3, ZNF624, HOXC4, ZFAND5,
MYO1G, ANXA5, SMIM1, IFT70B, RDX, HSD17B12, POLR2A, SLC6A13, TP53, S100A6, SEC24D, TERT, SLC30A2, SRC, MZT1, NAA80, ABHD16B, HMX3, SHISA7, PPARG, LRRC3, NDUFB9, ITGA2B, TRBV13, NFATC1,
SMYD3, MRPS17, HELB, SOWAHA, CACNB4, ATF5, TEDC2, TRIM47, CCDC43, PLCL2, CENPT, PLD1, RBM11, MYLIP, CALCRL, HPS5, DISC1, SNN, STOM, PJVK, CCDC8, ANAPC1, TBC1D4, CCDC126, PRKCI,
EIF3H, PROSER1, TXNDC5, HTR1E, ZNF721, LARP4B, CD3G, PDCD2, PCTP, SDR42E2, RABL2A, MICALL2, DNAJC8, KIF6, MBIP, NGFR, L3MBTL3, SAE1, TMEM63A, ZNF724, ZNF239, ZMYND11, IL1RN, VSTM5, POLR2D,
ACBD7, MINPP1, KIAA1549, CHST15, ZNF665, FBF1, YTHDC2, SH3TC2, PYY, TBC1D10A, SSR4, TRIM15, CFAP73, RABGAP1, PRMT2, POLR2J, IL27, SUSD6, TMEM184A, EFHC2, ZNF490, FBXL14, CHST11, ATP5MGL, PPIA,
SPAAR, NTF4, PLEKHG2, SPDL1, ST8SIA4, ZMYM5, ATP10D, EIF4A2, PROK2, PIK3R2, NUF2, ACTR3C, ZNF687, TSSK3, TMEM95, PCYOX1L, MTNAP1, TMEM108, NCOA3, NPFFR1, GRAMD2A, GPR107, KIF11, GON7, HELT,
RXFP4, CYP2F1, IDH2, SLCO4A1, DSN1, C19orf12, NUDT17, ZNF596, CACNA1G, GALNT4, DNAJC5, BCAT1, ZNF446, STAG3, TYMS, REXO4, CYP17A1, SAMD14, RAB14, FAM227B, ABCC10, CENPL, TFDP2, UBL4A, NLRX1,
INHBE, HDAC5, FOXS1, SHOX2, C2CD4A, CEP135, SH3BP4, POLR3GL, ACSM1, LIX1L, TPRKB, CHRDL1, ZDHHC4, RMC1, ARVCF, MBNL1, MAU2, CETN2, RNF182, AHCYL2, SMARCE1, UTP14A, ZDHHC24, PCED1A, SEC14L2,
IRF2BPL, CABCOCO1, PTPRN2, RPL29, ATP5MK, SIX2, NFATC4, PRPS1, MYO6, EXO1, SLC4A2, UBALD1, GDF7, MTHFR, FBLN7, MYORG, SYN1, FAS, ZNF439, GNE, OLFM2, TSC22D2, CAT, GFRA2, CYP7B1,
ZNF496, DRAM1, SPPL2C, CBY1, ZBTB9, OVOL1, CEACAM18, TMEM59L, TMEM120B, KIAA0040, HIBCH, CRYZ, TCEA2, LACTB2, NISCH, RRP1B, KCTD19, ZNF585A, DAGLB, ATAD3B, CASK, ADTRP, LRRC71, SMIM14, DPCD,
LY6D, UQCRC2, IFIT5, TRRAP, SNX9, NUMB, LZTS2, C9orf78, TRIM36, RASIP1, NBPF26, HBM, LIPA, WDR33, DBF4, DEPDC5, EXOC3, SDF2, EOLA2, KIF5A, GREP1, ALDH16A1, FRMD5, ZNF691, GJC1,
ARHGAP8, VRK2, AP5B1, MAP3K5, SPRTN, NTMT1, RNF10, CD79B, GNB1, PROC, ZNF10, CACHD1, GAB3, MCM3AP, INHBB, JARID2, PRIM1, KLLN, PCNX3, GATA1, PTPRE, NUDT14, FGFR4, POC1B-GALNT4, WDTC1,
KATNAL1, FOXO6, LAPTM5, PSMB7, MRPS18B, MMP19, NAGPA, HOXC6, GIPC3, CCDC152, GUCA2A, ARRDC4, ZNF627, SOSTDC1, MTHFD1L, TNFAIP8, HPN, ZFYVE28, BUD31, SFTPC, ZMAT5, TM2D2, BCORL1, RNF167, COL13A1,
TUBA1B, PAN2, ABTB3, PHLDB1, SPAG4, POLA2, PRSS36, GAL3ST2, CIB2, ATP6V1E2, MAP3K3, HIPK2, RUFY1, XPO7, NSMAF, TSC22D3, WDR11, GPI, INKA1, CEP70, KIF18A, FCHSD2, DCK, TRIM21, PELP1,
METTL5, MAPKAPK3, DDX51, EIF1AD, IBA57, LRP3, RAB33B, ANAPC7, FTO, RINT1, GPRASP2, PHF14, FXYD3, FAM9B, RNF39, MBNL3, NDUFS7, GOLT1A, UNKL, KCNK3, MT1X, RCHY1, AKAP8, COMMD7, KDM4D,
PLEKHA2, ALG3, TIGD1, CENPU, ANKRD24, FAM161A, PEG3, PAK1IP1, SLCO1A2, CYB561A3, LBX1, MSH4, NADK, PLK1, GARIN5B, MYG1, INPP5E, PROS1, CDK18, CARM1, GRPEL1, CAPN12, MTMR9, GDI1, RAB11FIP1,
CSPG5, PSMA2, CLASP2, POT1, NAT9, KPTN, XRN2, FAM3A, LSM10, HK1, MAN1C1, DLX1, TRAM1L1, PNO1, TXNDC17, ASH1L, PARVB, AKAP5, SAMHD1, SQSTM1, H2AC6, AKAP11, DCPH1, HEPH, MFSD2B,
SRSF2, TRIM11, B4GALT5, ADSS2, DDX25, EPOP, GJA4, RIOX2, PTDSS2, SSH1, USP44, MAK, TGIF2, TLK1, ORMDL2, MAP2K7, THOP1, RPL31, DLAT, DVL2, VCL, LAT, VPS45, DORIP1, ILRUN,
LXN, PACSIN3, COMMD8, NID1, CFAP69, TMEM91, GFER, GEMIN4, TNFRSF11A, EFR3A, EZH2, MDM4, CSRNP1, KCNMA1, HMGN5, CD82, TMEM247, PGBD3, NOP16, FMNL3, TNFAIP2, RTL8A, SYT11, SCN9A, RIC8B,
CDK5R1, CRADD, FRS3, SMYD2, COX4I1, ADAM19, GLIPR2, HNRNPA1, POLE4, MRPL50, MRPL13, CMC1, VPS37C, CYP26B1, PHLDB3, GADD45B, TMIGD2, CDK13, CRACR2A, RBM24, C1orf232, TIMCC, PABPN1L, PPP1R1C, KLC1,
CKB, WDFY2, NUDT16L1, SMAD6, CABP7, ABCB8, SFXN1, AP2M1, CCKBR, FOXN3, GATM, PRRG2, ANKRD28, CHCHD5, STK33, VCF2, TOR1AIP1, UTP25, CH25H, SCAF8, MBD3L1, NFKBIB, RASA1, FRAT1, STEAP1B,
G6PD, SLC6A9, KLHL22, CAPG, RHD, RPLP2, MNS1, IGLJ6, ZNF580, DOCK2, ENKD1, TRERF1, MIB1, NPPB, HIBADH, MYL7, CA8, DENND4C, ZNF709, TACC1, TMEM132A, ZBTB8A, TFAP4, TIPRL, ODAD2,
ARHGEF25, TTLL6, ZSCAN5A, WDR45B, FEN1, RELL2, UBE2A, SSU72, RAB5A, VMA12, EGR2, RNF227, ZNF646, SPRYD3, SEC14L1, MROH5, IGF2BP1, BSDC1, FAM174B, IZUMO4, DHRS11, KCTD20, UNC119B, OLFML3, SLC6A4,
GPR162, ZCCHC4, TRIM4, ZSCAN29, ZKSCAN4, MAP6D1, SLC35B3, TLE1, DDX49, SEMA5B, LTBP3, FBXO38, STX7, GNAQ, ZNF664, MRFAP1L1, RCCD1, TESK2, ZNF441, MARK3, BARHL1, RPS2, PSAPL1, ELP4, TBXA2R,
YIPF1, JAZF1, CUL7, ITIH1, NF2, ANAPC5, EMC3, LTN1, SLC43A3, DENND5A, MAP3K2, TPD52L1, SLC35E3, DNAJC2, MTRF1, SMPD4, FYCO1, POLR2H, CTDNEP1, MRTFB, CD36, ZNF804A, C4orf36, SNX11, RDM1,
SNTB2, ZNF277, RASL12, SETD1B, SYT14, TMT1B, ATP6V0D1, ZNF775, AKTIP, GNG2, SPEM3, ARF6, CEP63, GLOD4, GAR1, MAPK8, TMEM248, RELL1, STMN1, SLC25A1, IFT81, TAF10, MAGI3, C12orf43, GIT2,
SLC5A2, COL6A2, EIF2B3, CSPP1, DCLRE1B, PI4K2B, COLEC12, RWDD2A, CAPZA1, SERPINA6, AMHR2, GCH1, VPS16, SLC6A6, EVA1A, EGR3, KRTAP5-7, SMAD3, CATSPERE, MDH1, CCNYL1, BOC, MAZ, ZNF785, ECSIT,
MAFA, ARL6, AIFM3, CEP19, REDIC1, SAMD10, KCP, LRP4, CD63, SMIM10L1, GPR152, CRABP1, NCALD, ZC3H14, TMEM217, ATP2C1, AMT, LENG1, TBCEL, ZBTB10, TNPO2, NEURL4, TDRD3, USP15, DUSP19,
SYDE1, PEX5, CREB3L3, AUTS2, TFB2M, PKDREJ, PRR7, SORBS1, DNAH8, CCP110, RBSN, C6orf52, SRPK2, TMEM105, ISCU, B4GALT3, PXT1, SPEN, SLC22A5, DUSP21, BAZ1B, MBTD1, RAB23, H2BC13, PLXNA2,
KCNJ10, TENT5C, ZNF93, STARD13, SLC32A1, PSENEN, F2RL1, FBXW8, FBXO30, SEC24A, DTWD1, ZCCHC8, AXL, COG8, PHF10, PRKAA1, DNM1L, ANAPC11, SPHK1, RPTOR, VILL, SACK1E, TUBB2A, MCCC1, RNF149,
DTNB, NCAPG, DNA2, EMSY, SNX29, TMEM35B, TUSC3, SFTA2, GTPBP10, RAB34, ATP1B2, WDR55, HSF1, FBXL3, DFFA, TRIM37, STK26, THADA, TAF1C, XKR4, TRIM16L, CXCL1, LMBR1L, SPRED2, GID4,
ASAP2, SMOC2, H3C15, KIRREL1, HLCS, MED10, MXD1, DNAAF10, CTCFL, HHIPL1, RPL35, C5orf15, AQP11, DACT1, WFIKKN1, CD47, ZNF425, CNPY1, CNIH4, OCRL, ZNF837, ZNF180, RBM22, TRAPPC9, DTX1,
SH3BP1, ATIC, AP3S2, DDX28, TBPL1, ANP32E, PPP6R3, RECQL5, ELOVL5, CEBPB, DUSP22, AIMP1, RBMS2, HES5, ATP6V1G2-DDX39B, CFAP36, EN2, RNPEPL1, SLC34A3, MISO1, NPR3, FNTB, SNRK, CHRNB4, BEX3,
NACC1, DHX8, FAM114A1, TMEM59, DPYSL3, EIF6, POLR3B, TMEM97, MSANTD1, FBXL9P, CARMIL1, MUTYH, C1orf53, SGTB, POLR2B, MCTS1, OTUD5, NR3C2, JMY, C22orf15, STAM, DPP3, RUNDC3B, WDR90, SLC26A11,
PHF8, HDAC10, MIS12, CDCA8, NRDE2, TRPM1, VAMP7, AIM2, MATN3, HEBP1, BLTP3B, NPW, ATP1B3, C2orf69, EGFR, SIGMAR1, TNFRSF8, SACK1D, DHX33, TMEM229A, TPH2, C20orf141, VEGFB, EIF3D, MRPL49,
COMMD10, VANGL2, CSHL1, NAV2, HIF1A, AGBL3, MIR9-1HG, TMEM145, PKN1, HDAC11, RPUSD2, LDB1, XKR7, MLKL, FAM185A, RHBDL1, PGPEP1, UCK2, BAP1, GRM2, SLC26A1, CMBL, UBE2F, SHB, ZNF514,
HGD, SLC2A3, FBXO28, IPO8, CRISPLD2, RGS5, FAM117B, REL, AAGAB, KDELR2, CABLES1, CCDC83, XIRP1, PPP1R14C, POLR2K, ALG6, NFIC, CIMAP1C, DGKH, CHEK2, UBP1, FKTN, LLGL2, DNAJC30, VHL,
HESX1, GCGR, POLR3C, METRNL, OR10H1, ARRB2, UBE3D, EXOC4, FH, TET1, FAM234A, TMEM150B, KCTD13, C16orf86, HSPA5, ITGB1, MAP3K9, RAD17, THAP11, CAMK2A, TEKTIP1, SLC9A1, KDM2A, KLHL8, AK8,
ARHGEF10L, ID4, MRRF, TTLL11, SORBS3, P2RX1, TRMT112, SLC38A11, PRKAR1A, UBR4, TOMM40, MYO9A, FZD8, CEP89, CCDC171, LRIG1, PEAK3, POU3F1, NUP98, VGLL4, DDHD2, SAT2, UBR1, HS6ST3, NDRG2,
EAPP, DNAJC14, SLC27A5, SYNPO, MTOR, RNFT2, ERCC3, FBXW5, PET100, PURA, TMEM43, LYPD5, LRATD1, FAM184B, CISD2, CTSD, SLC25A3, ZFP1, RBP7, KANSL3, EHMT1, TFPI2, OSBPL7, RCC1L, TYMP,
BAZ2A, RGS19, HMGB2, EPDR1, TPPP2, SMIM29, YBX3, MUC2, TAF6L, FAN1, TRIM54, SVOP, SOD2, TTC39B, PRKD2, TRPC1, KCNF1, NSUN4, ERN1, STEAP2, ATAT1, CLCNKB, FZD3, FAM110D, TSHZ1,
CCNE1, SHLD1, UTS2R, SLC35H1, FAM131A, DRG2, DLK1, PDE12, HDAC1, GLRA3, DENND11, LGALSL, FBXL6, RAB26, PYGO2, TNC, SLC12A1, RNF26, TTLL1, RPS8, AP2S1, USP16, UBASH3B, STRIP1, CPNE1,
NFX1, EIF2S2, OBSCN-AS1, CCDC12, RAB13, VGLL3, STT3B, PLIN4, ADIPOR1, ABCG2, GTF3C3, VPS13B, FSIP2, HMX2, ZNF696, PDE6B, TFPI, CEP120, SLC2A11, ENTR1, SYCE2, ZNF697, MTARC1, PPP1R12B, SRR,
PCNT, LIMK1, APOOL, DYRK3, ITPR2, MEGF8, PWWP2A, FILIP1L, SOWAHB, ANP32B, CHST7, GPR37L1, CHD8, ZNF419, NFAT5, FUCA2, CTSF, KCNG1, TRIM71, GBE1, SNRNP27, NAPG, RBM10, RBP1, ATP6V1E1,
DKK1, FGD2, PCMTD1, MTF1, REEP3, STAB1, GRTP1, ATP6V0C, FNBP4, ZFP64, MROH6, DCUN1D4, TRPC4AP, CAMK2N1, NOPCHAP1, CHORDC1, AASDHPPT, SORD, MMD2, TTPA, CCN1, EFCAB6, RIOK3, FBXW7, ADAP1,
WDR37, ARMC2, PDK4, CWC22, ANKRA2, CDH22, MPI, CRIP1, AIF1, TBC1D9B, ENOX1, MYADM, RBPMS2, ZNF346, INSYN2A, MITD1, MED9, ZAP70, CIMIP6, EFNA2, PSMD7, GSDMB, SHMT2, PALMD, PABPC4,
UTP3, TRIM9, DPH3, HJURP, PTCD3, MEX3A, LIG4, MBD3, SF3B2, NFYB, STAT5A, SSBP2, C2CD2, NAA10, MTCL2, ITGAM, HRC, POFUT3, STUM, ANO8, BAMBI, ENKUR, DNAH14, STAG1, SOX21
